Organism: Homo sapiens
Source: Rat Genome Database disease ontology annotations
Evidence codes: IAGP association of genotype and phenotype

Genes annotated directly (2):
- AFG3L2 (AFG3 like matrix AAA peptidase subunit 2): IAGP from ClinVar PMID:20725928
- SLC26A3 (solute carrier family 26 member 3): IAGP from ClinVar PMID:25741868

Further genes annotated to more specific terms (1):
GSTM1

Disease: parotitis
A parotid disease characterized by the inflammation of one or both parotid glands.
Identifier: DOID:10301
Synonyms: parotiditides; parotiditis; parotitides
Parent terms: is a parotid disease; is a sialadenitis
Child terms with annotated genes: Sjögren-Mikulicz Syndrome (1)
